Relations of Homo sapiens ZNF280D in curated interaction databases, through Pathway Commons

ZNF280D interacts with AHDC1 (BioGRID) [PMID 24981860]; BIRC3 (BioGRID) [PMID 30948266]; BRCA1 (BioGRID) [PMID 22990118]; CBX1 (IntAct/BioGRID) [PMID 20850016, 24981860, 27705803, 35271311]; CBX3 (IntAct/BioGRID) [PMID 21888893, 27705803, 32296183, 34079125]; CBX5 (IntAct/BioGRID) [PMID 20562864, 27705803, 32296183]; H2BC10 (BioGRID) [PMID 34079125]; H2BC21 (BioGRID) [PMID 35271311]; H2BC4 (BioGRID) [PMID 34079125]; H2BC6 (BioGRID) [PMID 34079125]; H2BC7 (BioGRID) [PMID 34079125]; H2BC8 (BioGRID) [PMID 34079125]; H3-3A (BioGRID) [PMID 36089195]; H3-3B (BioGRID) [PMID 36089195]; H3C1 (BioGRID) [PMID 34079125, 36089195]; H3C10 (BioGRID) [PMID 34079125, 36089195]; H3C11 (BioGRID) [PMID 34079125, 36089195]; H3C12 (BioGRID) [PMID 34079125, 36089195]; H3C2 (BioGRID) [PMID 34079125, 36089195]; H3C3 (BioGRID) [PMID 34079125, 36089195]; H3C4 (BioGRID) [PMID 34079125, 36089195]; H3C6 (BioGRID) [PMID 34079125, 36089195]; H3C7 (BioGRID) [PMID 34079125, 36089195]; H3C8 (BioGRID) [PMID 34079125, 36089195]; KDM1A (BioGRID) [PMID 34079125].
ZNF280D interacts with LRIF1 (BioGRID) [PMID 24981860]; NUP43 (BioGRID) [PMID 37689310]; RLF (BioGRID) [PMID 24981860]; SCAI (BioGRID) [PMID 24981860]; SNRNP40 (BioGRID) [PMID 37689310]; TIPARP (BioGRID) [PMID 35439318]; ZMYM2 (BioGRID) [PMID 32891193]; ZNF292 (BioGRID) [PMID 24981860]; ZNF644 (BioGRID) [PMID 24981860].